GO term: unfolded protein holdase activity
Species: Mus musculus
Database: Gene Ontology annotations
Description: A protein carrier activity that binds to a protein in an unfolded state and escorts it to an acceptor molecule or to a specific location. The unfolded protein carrier prevents aggregation of the target protein while its being delivers to its final destination.
Identifier: GO:0140309
Synonyms: holdase; holdase-carrier chaperone; unfolded protein carrier activity
Parent terms: is a protein carrier activity
Aspect: molecular function
Evidence codes: IDA direct assay; IEA electronic annotation; ISO sequence orthology; ISS sequence or structural similarity

Genes annotated directly (4):
- Pfdn1 (prefoldin 1): enables, ISO
- Pfdn4 (prefoldin 4): enables, ISO
- Aip (aryl-hydrocarbon receptor-interacting protein): enables, ISS (part of protein maturation); IEA; ISO
- Dnajb11 (DnaJ heat shock protein family (Hsp40) member B11): enables, IDA PMID:11584023

Genes annotated directly: enables, IEA; ISO (7):
- Pfdn2 (prefoldin 2)
- Pfdn5 (prefoldin 5)
- Pfdn6 (prefoldin subunit 6)
- Timm10 (translocase of inner mitochondrial membrane 10)
- Timm9 (translocase of inner mitochondrial membrane 9)
- Ttc1 (tetratricopeptide repeat domain 1)
- Vbp1 (von Hippel-Lindau binding protein 1)
